positive regulation of smooth muscle cell proliferation (GO:0048661)
Rattus norvegicus, miEAA, GO Annotations indirect mature

microRNAs (22):
rno-miR-351-3p, rno-miR-378a-3p, rno-miR-146a-5p, rno-miR-29b-1-5p, rno-let-7d-5p, rno-let-7a-5p, rno-miR-494-3p, rno-miR-203a-3p, rno-miR-181c-5p, rno-miR-29b-3p, rno-miR-433-3p, rno-miR-27a-3p, rno-miR-199a-5p, rno-miR-181a-5p, rno-miR-206-3p, rno-miR-18a-5p, rno-miR-150-5p, rno-miR-218a-5p, rno-let-7e-5p, rno-miR-29a-3p, rno-miR-320-3p, rno-miR-1-3p
